Organism: Homo sapiens
Source: DISEASES (Jensen lab), experiments channel; confidence from 1 to 5

Genes annotated directly (3):
- SIRPA (signal regulatory protein alpha): confidence 1, TIGA
- SIRPG (signal regulatory protein gamma): confidence 1, TIGA
- SOX5 (SRY-box transcription factor 5): confidence 1, TIGA

Genes annotated directly: confidence 2, TIGA (7):
- HES5 (hes family bHLH transcription factor 5)
- PANK4 (pantothenate kinase 4 (inactive))
- RER1 (retention in endoplasmic reticulum sorting receptor 1)
- PEX10 (peroxisomal biogenesis factor 10)
- TNFRSF14 (TNF receptor superfamily member 14)
- PLCH2 (phospholipase C eta 2)
- MORN1 (MORN repeat containing 1)

Term: azoospermia
A male infertility disease characterized by the absence of any measurable level of sperm in semen.
Identifier: DOID:14227
Parent terms: is a male infertility
